GO0045104 intermediate filament cytoskeleton organization
Mus musculus, miEAA, miRWalk GO mature

microRNAs (5):
mmu-miR-17-5p, mmu-miR-223-3p, mmu-miR-31-5p, mmu-miR-340-5p, mmu-miR-541-5p
